Organism: Homo sapiens
Source: Harmonizome dataset GeneRIF Biological Term Annotations
Set type: biological term
Association: gene-biological term associations from literature-supported statements describing functions of genes
Measurement: association by literature curation

Genes (13):
- AKT1 (AKT serine/threonine kinase 1)
- BAK1 (BCL2 antagonist/killer 1)
- BAX (BCL2 associated X, apoptosis regulator)
- CASP8 (caspase 8)
- CDKN1A (cyclin dependent kinase inhibitor 1A)
- CHEK1 (checkpoint kinase 1)
- FOXO1 (forkhead box O1)
- HSP90AA1 (heat shock protein 90 alpha family class A member 1)
- HSPA9 (heat shock protein family A (Hsp70) member 9)
- MDM2 (MDM2 proto-oncogene)
- NOX4 (NADPH oxidase 4)
- TP53 (tumor protein p53)
- WEE1 (WEE1 G2 checkpoint kinase)

Gene set: p53null
